Organism: Homo sapiens
Source: miEAA, GO Annotations mature

microRNAs (1):
hsa-miR-21-5p

microRNA set: retinal cell apoptotic process (GO:1990009)
